# usf

Organism: Homo sapiens
Source: Harmonizome dataset GeneRIF Biological Term Annotations
Set type: biological term
Association: gene-biological term associations from literature-supported statements describing functions of genes
Measurement: association by literature curation

Genes (21):
- GLI1 (GLI family zinc finger 1)
- GTF2I (general transcription factor IIi)
- DCK (deoxycytidine kinase)
- PIGR (polymeric immunoglobulin receptor)
- SHBG (sex hormone binding globulin)
- IGF2R (insulin like growth factor 2 receptor)
- IGFBP3 (insulin like growth factor binding protein 3)
- TYMS (thymidylate synthetase)
- USF2 (upstream transcription factor 2, c-fos interacting)
- APOE (apolipoprotein E)
- SLC19A1 (solute carrier family 19 member 1)
- HPSE (heparanase)
- SP1 (Sp1 transcription factor)
- USF1 (upstream transcription factor 1)
- UGT1A1 (UDP glucuronosyltransferase family 1 member A1)
- NFE2 (nuclear factor, erythroid 2)
- TWIST1 (twist family bHLH transcription factor 1)
- TERT (telomerase reverse transcriptase)
- S100A6 (S100 calcium binding protein A6)
- HBB (hemoglobin subunit beta)
- CFTR (CF transmembrane conductance regulator)
